GO term: negative regulation of peptidyl-tyrosine phosphorylation
Species: Homo sapiens
Database: Gene Ontology annotations
Description: Any process that stops, prevents, or reduces the frequency, rate or extent of the phosphorylation of peptidyl-tyrosine.
Identifier: GO:0050732
Synonyms: down regulation of peptidyl-tyrosine phosphorylation; down-regulation of peptidyl-tyrosine phosphorylation; downregulation of peptidyl-tyrosine phosphorylation
Parent terms: is a negative regulation of protein phosphorylation; is a regulation of peptidyl-tyrosine phosphorylation
Regulates: negatively regulates peptidyl-tyrosine phosphorylation
Child terms with annotated genes: negative regulation of tyrosine phosphorylation of STAT protein (6); negative regulation of protein tyrosine kinase activity (12)
Aspect: biological process
Evidence codes: IDA direct assay; IMP mutant phenotype; ISS sequence or structural similarity

Genes annotated directly (5):
- CADM4 (cell adhesion molecule 4): involved in, IMP (has input ERBB3) PMID:23611113
- DMTN (dematin actin binding protein): involved in, ISS
- SAMSN1 (SAM domain, SH3 domain and nuclear localization signals 1): involved in, ISS
- SFRP1 (secreted frizzled related protein 1): involved in, IDA PMID:10980594
- SFRP2 (secreted frizzled related protein 2): involved in, ISS PMID:10980594

Further genes annotated to more specific terms (18):
IL7R, VPS25, SNX6, ZFYVE28, SRCIN1, PTK6, GPRC5A, IL2RG, PTPN2, ERRFI1, PARP14, CHMP6, IL7, TSG101, SOCS5, SOCS4, PIBF1, ZGPAT
